# DMRTA2 (DMRT like family A2)

Organism: Homo sapiens
Source: ChEA3 tissue library, innate immunity
Content: genes co-expressed with the factor in samples of this tissue

Co-expressed genes (300):
NBPF17P, CH17-8C20.4, RP11-114H24.4, RP11-667K14.8, DCAF12L2, RP11-529H22.1, RASIP1, KCNS1, TOX4P1, RPS9P1, UBQLN4P1, GAPDHP61, FKBP1C, GAPDHP72, TRBV7-2, CH17-270A2.2, HNRNPA3P4, RP11-275F13.3, C8orf88, IL17RE, ANKRD30BP2, RPL23P2, PMS2P7, EGLN1P1, SUGT1P3,
H2BC10, WASF4P, MADCAM1, GPR143, PITPNM2, ZNF569, SIGLEC17P, CCDC25, ZG16B, CHRNA5, ZBTB49, RP11-80H5.5, TNNI2, MNS1, RNF121, C2orf69, STBD1, NPAP1P3, TTLL11, LRPAP1, HMGA1P1, POTEJ, AC027612.6, UQCR10, XYLB,
POMC, ING2, NCBP2AS2, RP11-613M10.9, TMA16, LRRC37A5P, SPATC1L, RHOXF2B, NAXE, ERMP1, RP11-554D14.2, SMIM7, THAP7, BOLA2B, ZHX1-C8orf76, MED31, ATG12, HAS3, C5AR2, ZNF180, ALDH1B1, SMUG1, SLC35E4, ATG13, AC090958.1,
AAMP, HGSNAT, CWC15, RNASEL, HCG4P5, ACTR1B, ANKRD39, TCAF1P1, FAM174C, RPP14, ERCC3, RP1-34L19.1, PNPLA3, FDX1, ARCN1, RCE1, VPS33B, PSMG2, THAP4, CBLN2, MED29, PREB, TMED4, GGH, IPO5P1,
SIGLEC11, UBXN8, MRPL37, ALDH4A1, SCAMP3, IGHV3-23, PMS2P4, SNAPC5, C15orf61, MED8, ATP5MF-PTCD1, DZANK1, EMC1, LRRC47, CLYBL, HTR7P1, MOK, AGT, HYAL2, NKX2-4, CAP1, ECHS1, TTI1, BSG, TMEM14B,
ANGEL1, MTATP8P2, EPM2A, AP1S1, XAGE1A, MMGT1, ZNF713, NOP16, EYA2, COMMD2, NTNG1, GLYCTK, PPP2R1B, ZMPSTE24, SDR39U1, P3H1, LSM2, ISCU, XAGE1B, FOLR1, TMT1B, CSTF1, MAGEB2, FKBP7, CYP19A1,
CFAP68, DYNLT5, OTX1, CTDSPL2, GOPC, SETD9, PIP5KL1, ZNF280A, DCAF12L1, NFYC, MAN2B2, SERGEF, RP11-500M8.7, FOXE1, PRR32, C3orf80, PFDN2, DMRT2, FAAP100, XXBAC-BPG181M17.5, DHX37, ZFP69B, COL9A2, RSPH3, RP11-726G23.10,
IFI27L1, LACTB2, ZMYND12, DPH3, PPP1R2P4, CCDC34, PINLYP, TMTC1, GTF2H1, SP9, CTD-2620I22.2, INAVA, ZNF43, SQLE, IVNS1ABP, FNTB, NOMO1, TCEAL1, RGS13, C9orf85, IL31RA, ADAMTS8, TOR1A, DRG2, ZNF575,
RP11-492M19.3, CSPG4P13, RP11-1021N1.1, VAMP3, CITED4, ROBO4, RPS29P26, PNPO, PIK3R1, ERV3-1, TMEM143, HINT2, NAPEPLD, PTGS1, AC104532.2, OFD1P13Y, TRPM8, ABHD14B, POLM, NOMO3, CCL21, DEMA1, ST6GALNAC2, RAB8A, AC007192.4,
QPCT, SMAP2, ERG28, SLC39A9, SLC35B1, SUMF2, RP11-383G6.4, PHYHD1, POGLUT3, NT5C1A, RAB14, HIBCH, PCDHGA11, PKDCC, SCGB1D5P, ELOVL1, DUSP28, AC006160.8, UBA3, TWIST1, ISM1, IDNK, SPNS2, RP11-550F7.1, UCN2,
RP11-97I14.1, AC087651.1, AC004022.7, RP5-1014O16.9, RP11-265D19.8, RP11-472F19.1, RP4-710L4.2, RP11-373F14.2, TRIM60P9Y, RP11-726G23.11, RP11-183E24.1, AC079987.2, RBBP4P6, CLUHP2, TP53TG3HP, CDY14P, CDY23P, NCSTNP1, RP11-21I4.4, SPRR2C, USP9YP17, CTD-2151A2.3, RP11-363G10.3, CYP3A54P, RP1-140K8.3,
RP11-163I18.2, AC009969.1, TOMM22P6, AL137164.1, CTC-457E21.7, RP11-192I24.1, RP11-443C10.3, RP11-90P16.2, RP4-730D4.1, RP6-29D12.2, ZYXP1, CTD-2151A2.2, RP11-432M8.21, RP11-736N17.9, AC005042.3, IGLL4P, PHKG1P4, RP1-225L15.1, RP11-179G8.1, ABC12-47043100G14.2, AC005042.1, AC005176.1, AC006499.9, AC007322.5, AC008622.1
